# positive regulation of thymocyte apoptotic process

Organism: Homo sapiens
Source: Gene Ontology annotations
Aspect: biological process
Evidence codes: IEA electronic annotation; IMP mutant phenotype; ISS sequence or structural similarity

Any process that activates or increases the frequency, rate or extent of thymocyte death by apoptotic process.

Genes annotated directly (4):
- ADAM8 (ADAM metallopeptidase domain 8): involved in, ISS
- ZC3H8 (zinc finger CCCH-type containing 8): involved in, IMP PMID:12153508
- BBC3 (BCL2 binding component 3): involved in, ISS; IEA
- TP53 (tumor protein p53): involved in, ISS; IEA

Identifier: GO:0070245
Synonyms: up regulation of thymocyte apoptosis; up-regulation of thymocyte apoptosis; upregulation of thymocyte apoptosis
Parent terms: is a positive regulation of T cell apoptotic process; is a regulation of thymocyte apoptotic process
Regulates: positively regulates thymocyte apoptotic process
